Organism: Mus musculus
Source: Enrichr library COVID-19 Related Gene Sets 2021
Set type: gene sets from coronavirus studies: infection signatures, host interactors and screen hits
Resource: https://maayanlab.cloud/covid19/

Genes (456):
Rnf7, Fundc2, Sdhd, Rrp8, Gpr183, Imp3, Pdha1, Abracl, Dbi, Ndufa2, Arf1, Hadha, Ssr3, Txndc17, S100a13, Fam3c, Rftn2, Cops9, Hnrnpf, Atp6v1f, Eif3m, Vrk1, Cfl1, Vps35, Eif3i,
Cox7a2l, Oat, Imp4, Serbp1, Dcaf13, Nudcd1, Mrpl45, Calm1, Fam162a, Tsn, Eno1, Anapc13, Cebpz, Eif3c, Copz1, Slc25a4, Twf2, Bfsp2, Vti1b, Mien1, Tsr1, Canx, Cdipt, Dph3, Mrpl50,
Eif4e, Dad1, Ptprcap, Mrps18c, Eloc, Calu, Fastkd2, Utp3, Ptbp3, Klhl13, Rpl41, Clu, Ufsp2, Acta2, Psma4, Syf2, Smim15, Rps3, Orc5, Mak16, Snx2, Banf1, Sucla2, Nsmce4a, Mrps21,
Rps26, Grpel1, Rpl23, Sarnp, Gtf2h5, Psmb7, Tmem9b, Matr3, Adh5, Adk, Bzw1, Spryd4, Emg1, Rcn1, Gpbp1, Glod4, Atg5, Rpl8, Zc3hc1, Aif1, Bud31, Ppat, Cdc42, Rps27l, Rhoh,
Ndufa11, Nsg2, Tmco1, Efl1, Scfd1, Anxa4, Polr2e, Pbdc1, Psmb6, Snrpb, Rpusd4, Polr2g, Snx1, Cnot2, Chmp3, Uqcrh, Rpl35a, Mtch2, Arl6ip1, Tmem33, Umps, Gm2a, Ywhaz, Ttc27, Cetn3,
Cd83, Tec, Pdia6, Taf12, Magohb, Cops2, Anxa2, Nedd8, Tomm7, Cct6a, Pak1ip1, Cstf2t, Sec13, Magoh, Psmc6, Sugt1, Tcp1, Rpf1, Ldha, Tubb6, Paics, Sec62, Fars2, Snrpd3, Cct8,
Ppib, Abt1, Dapl1, Ndufa10, Rngtt, Serpini1, Cox6b1, Cd79a, Gpatch4, Yeats4, Rplp0, Hsd17b12, Gtf2b, Tma7, Arhgdib, Bbs9, Ppie, Bend5, Nifk, Med11, Hsbp1, Trmt10c, Ints12, Esd, Ebp,
Wdr3, Rsl24d1, Snx6, Ociad1, Npm1, Eef1d, Mrpl13, Sfr1, St13, Hmox2, Psmb10, Ndufs8, Copb2, Suclg1, Wdr82, Ap2s1, Lamtor4, Ubr7, Snw1, Psmc5, Nop10, Psma1, Nop16, Pfdn1, Snrpb2,
S100a4, Cct4, Thumpd1, Pno1, Sptssa, Fig4, Sar1a, Mrpl58, Rpl15, Cebpzos, Eef1b2, Atp6v1h, Cox7a2, Rdh11, Tomm22, Ndufb5, Cetn2, Nop58, Srp14, Myl9, Ube2w, Far1, Eapp, Ndufs4, Ddx10,
Dnajc15, Mrps16, Rps20, Snapc5, Gtf2f2, Xrcc5, Selenof, Sem1, Gtpbp4, Sh3bgr, Pik3c3, Capza2, Rpl34, Ppp6c, Hnrnpk, Nolc1, Ebna1bp2, Cnbp, Gimap6, Hspa5, Psmc4, Wdr75, S100a10, Sh3bgrl, Cd9,
Nhp2, Rps19, Rps15a, Fabp5, Coxfa4, Dynlt3, Bzw2, Crcp, Rpl30, Slc25a5, Ndufa5, Larp7, Krr1, Prpf31, Mrpl46, Commd1, Atg12, Rps24, Rpl14, Scp2, Cog6, Vpreb3, Anxa5, Gpr18, Phf6,
Chchd4, Trappc4, Nek1, Gtf3c6, Dld, Morf4l2, Mrps14, Cmpk1, Polr2h, Mea1, Smarce1, Cct3, Krcc1, Enpp2, Rabif, Psma2, Manf, Pomp, Taf13, Ptcd2, P2ry10, Mrps31, Rgs2, Btnl9, Tpm4,
Smim7, Cd3g, Rnf13, Btf3, Lgals1, Snrpg, Lsm8, Cops5, Cytip, Hvcn1, Gtf2e1, Cwc27, Uqcc2, Mrpl49, Gng5, Tbcb, Rad17, Dnajc8, Ergic2, Rrp15, Pfdn5, Eif3l, Atad1, Esco1, R3hcc1l,
Txndc16, Psmb2, Cd53, Apex1, Blmh, Vamp3, Tspan13, Sparc, Fancl, Rps15, Sf3a3, Zcchc17, Asnsd1, Degs1, Nup43, Bcap31, Eif3k, Psmd10, Brk1, Ttc1, Spcs3, Rpl22l1, Mdh1, Ftsj3, Rps8,
Ebpl, Riok1, Nip7, Ciao1, Dync1i2, Ormdl1, Ndufa9, Rpl37, Rpl4, Mrpl20, Qdpr, Eif2b1, Polr2b, Tmed9, Calm2, Ndufa1, Arfip1, Ddx18, Ndc1, Ywhaq, Pfdn4, Pgap1, Arl6ip5, Med30, Ndufv2,
Cd79b, Samsn1, Rps5, Rsl1d1, Fxr1, Paip2, Ndufa13, Rpa3, Tnpo3, Rala, Eif1ax, Cct5, Nme1, Smu1, Nsmce1, Nat2, Ino80c, Bub3, Arpp19, Gnai3, Chmp5, Psmb4, Ndufaf2, Arpc3, Taf7,
Snrpe, Pes1, Impa1, Cd3d, Sacs, Farsb, Mrps23, Asf1a, Tnfaip8, Derl1, Sf3b6, Dazap2, Tes, Csrp2, Pebp1, Rpl39, Tmsb4x, Rps21, Bst1, Cct2, Rsu1, Golph3l, Psmc2, Ssb, Prdx1,
Rab2a, Sec23b, Uqcrc2, Sertad1, Mrpl21, Rpl32, Uap1, Srfbp1, Tra2b, Rer1, Tmem60, Hmgn1, Selenok, Ppp1r11, Ier3ip1, Pum3, Emc2, Ctnnbl1, Mphosph10, Sub1, Stk17b, Rps4x, Cxcl16, Psmb1, Rpl7,
Sec11a, Cnn1, Crip1, Gmpr2, Plrg1, Set

Set: Top 500 downregulated genes in mouse spleen with SARS-CoV-2 infection (Day 7) from GEO GSE162113
Study: GSE162113
